Gene set: clathrin adaptor complex (GO:0030131)
Species: Saccharomyces cerevisiae
Database: YeastEnrichr library GO Cellular Component 2018
Set type: genes annotated to a Gene Ontology cellular component

Genes (11):
APS2, LAA1, APM1, APM2, APL1, APM4, APL2, SLA2, APL4, APL3, APS1
